Gene list: pp1
Species: Homo sapiens
Database: Harmonizome dataset Phosphosite Textmining Biological Term Annotations
Set type: biological term
Association: protein-biological term associations by occurrence of biological term in abstracts of publications describing phosphosite on protein
Measurement: association by text-mining

Genes (155):
PRKD1 CD22 PGAP3 MAPK1 PLCL1 PARD3 PDE3B STAT5B CCND3 CABP4 PPP1R9A AHCYL1 PYGB ANKRD28 YY1 STAT5A ITGA3 RPS6 BAD CDK9 MDM4 H3C1 LAIR1 EZH2 AKT1
GABRB3 PPP1R1A FOXP3 GRM7 PPP1CA NDC80 PPP1R1C TBC1D4 PIP5K1B RGS9 TERT VIM GRIN2B MST1R AHR EIF2AK3 AURKB STAT1 MAP4 HNRNPK CAMK4 CAV1 SLC9A3 SLC4A1 ESR1
NCOA3 TRPV4 PYGL PLCG1 PPP1R3F RYR2 PPP2CA STK11 CACNG2 PTK2 MARCKS RET AXIN1 GRIA2 CHEK1 CREB1 CBL PPP1R14A PPP1R14B STXBP1 RPS6KB2 AURKA MPZL1 SP1 PRKCD
ITGB3 PDPK1 PAK1 PRKAR1A CTNNB1 PPP1CC PRKAA1 GRM3 GRIA1 WWC1 MAP2K1 BCAR1 NOS3 SLC12A3 EGFR PPP1R9B GSK3A GPHN IL6ST KCNB1 CDK1 NOS1 SIK1 PPP1R12A PRKCZ
PPM1A PPP1R14D MAP2K2 RPS6KB1 MAPK3 PPP1R14C LMTK2 ACACA ALDH1L1 CAMK2A PRKAB1 PKN1 AKAP1 ADAM15 OPRD1 STAT3 SNAP25 YAP1 MAPT PPP1R1B MPL ITPR1 CRTC2 CSF2RB CPEB1
H2AC13 GYS1 EIF2S2 SHC1 EIF2S1 SMC1A ATM PPP1R3A PLN CDCA2 PDE5A PTTG1IP ERBB2 PDE4D SRC RAF1 PPP1R2 FOXO1 DCX TTN BCL2 TRPV6 PTPN7 RB1 PAK2
PFN1 EIF2B5 GSK3B MAPK14 USF1
